Organism: Homo sapiens
Source: ChEA3 tissue library, lung
Content: genes co-expressed with the factor in samples of this tissue

Co-expressed genes (300):
CT45A8, ZNF610, CT45A9, ZNF43, ZNF468, ZNF681, ZNF737, ZNF841, TDRD9, ZNF676, ZNF525, BNIP3P9, ZNF560, ZNF677, ZNF28, RNF113B, CTD-2245F17.3, CEP250, PLK5, ZNF702P, ZNF432, CT45A2, ZNF626, ZNF528, UBA6,
RP13-492C18.2, ZNF583, ZNF542P, NF2, RP11-21I4.2, SHISAL2A, TEX15, BNIP3P22, ZNF721, AC009961.2, ZNF714, ZNF544, ZNF85, USHBP1, OR13Z1P, BNIP3P24, AC010886.2, SHOC1, MAK, DNAJC5G, IL40, ZNF430, AC016691.2, C8orf74, ZNF141,
GOLGA6L22, CILP2, AIM2, ZNF813, NPAT, CTB-1048E9.7, ZNF717, IL24, RP11-713H12.1, RP11-7G12.1, RPS3AP40, ERVV-2, DRAXIN, ZNF730, TIAM2, RNF216, RP11-555K12.1, TDP1, ANOS2P, ZNF555, RTN3P1, UPF3AP3, ZNF738, ZNF257, ZNF135,
GATB, ZNF727, ZNF732, ZNF107, ZNF708, RP1-209B9.2, ZNF606, ZNF329, ZNF808, ZNF568, SMIM11B, PNPLA1, RP11-345K20.2, ZNF845, PAPOLG, MISO1, CARF, RABL3, ZNF614, ERCC6, ZNF736, SEPTIN12, ZNF426, ZNF582, ZNF93,
MED6, NSUN6, ATP1A2, ZIK1, ZNF699, CYP20A1, LIMA1, SLC4A5, CHM, TSPAN5, CA6, TRIM61, ADGRG4, ZNF420, ZNF559-ZNF177, ZNF724, TEX13C, BNIP3P29, ZNF253, ZNF790, ZNF772, CWF19L1, RP11-7D5.2, GNPTG, EXOC5,
ZNF844, ZNF554, MTATP6P16, P2RX6, DHRS1, LONP2, ZNF543, FCRL1, SLFN12, ZBTB8A, ZNF506, GPAT2, ZNF221, ZNF418, TRIM55, ZNF726, ANLN, DIP2A, ARF4P3, VN1R37P, ZNF454, LINS1, MTCO2P16, CTC-451P13.1, TMEM134,
FTLP10, RIMBP3C, ZNF559, KRABD4, THOC5, CCDC158, ZNF14, ZNF883, ERVV-1, RTL9, WHAMM, AC006130.4, RPL7P41, ZNF627, ZNF585A, BIN3, DSTYK, SPESP1, ZNF675, SMC1B, TMED8, RPEP2, SENP5, APOBEC3D, TIMM29,
WDR89, RP11-154P18.2, CATSPERT, ZNF441, AMD1P4, DOCK11P1, ECD, PDCL, ZNF761, DHODH, ZNF274, MTERF1, PRPF38A, RP11-478C6.6, LRRC57, NMT2, ZNF121, PAFAH2, ZNG1F, ZNF833P, CEP19, ZNF439, C6orf163, VN1R28P, PCDHGA8,
RP11-266L9.1, TMEM35B, CT45A1, ATG12, TM2D1, PCNX4, AC008268.2, ZNF136, TPM3P9, MEI1, BLOC1S3, AACSP1, ATP10D, ZNF701, ZNF347, MTCO1P11, VMAC, TPT1P6, RP11-454F8.2, ZNF671, DNAJC7, PRDM5, TMEM131L, RBM34, PRR13P5,
ZNF625, WDR17, VN2R19P, BNIP3P17, RP11-401L13.4, B3GNT4, ZNF91, TSLIG1, RPP30, AC006548.26, EIF4E, RDH13, PATE3, TMSB4XP4, A1BG, FTLP3, FRG1HP, ZNF417, IGHVII-20-3, ZNF114, MED15P9, CCDC32, GAPDHP66, GYG2, ZFP82,
TRAV6, ZNF564, ZNF451, OSGEPL1, BNIP3P42, ZNF229, GAP43, PPP1R12A, CCDC38, ZNF234, CTC-260E6.12, GMFG, ESPNL, ZNF250, RP11-402J7.2, DPH6, ZNF585B, MTRNR2L6, PSMG4, ERCC6L2, RP3-344J20.1, ZNF667, ZNF649, CTD-2331H12.8, OR7E13P,
SUGP1, TINCR, S1PR4, XAGE1B, RINL, GCNT1, ADAMTS6, BBX, MED17, PXYLP1, SLC25A53, PSMB10, RPL23AP21, CWF19L2, CEP128, PALS1, RPS2P55, CCDC66, BNIP3P39, ZNF562, LY9, ATP5F1EP2, ZNF680, MYBL1, UBASH3A

Transcription factor: ZNF880 (zinc finger protein 880)
